recombination hotspot binding
Mus musculus, Gene Ontology annotations

Binding to a genomic region which promotes recombination.

Identifier: GO:0010844
Synonyms: DNA binding, recombination hotspot
Parent terms: is a DNA binding
Aspect: molecular function
Evidence codes: IBA biological aspect of ancestor; IDA direct assay; IEA electronic annotation; IMP mutant phenotype; ISO sequence orthology

Genes annotated directly (1):
- Prdm9 (PR domain containing 9): enables, IDA PMID:22028627; IMP PMID:24151354; IBA; IEA; 1 more
